ceramide phosphoethanolamine synthase activity
Rattus norvegicus, Gene Ontology annotations

Catalysis of the reaction: an N-acyl-sphingoid base + CDP-ethanolamine = an N-acyl-sphingoid 1-phosphoethanolamine + CMP + H+.

Identifier: GO:0002950
Parent terms: is a phosphotransferase activity, for other substituted phosphate groups
Aspect: molecular function
Evidence codes: IBA biological aspect of ancestor; IEA electronic annotation; ISO sequence orthology; ISS sequence or structural similarity

Genes annotated directly (2):
- Sgms1 (sphingomyelin synthase 1): enables, ISS; IBA; IEA; ISO
- Sgms2 (sphingomyelin synthase 2): enables, ISS; IBA; ISO
